# LINC02228

Organism: Homo sapiens
Source: Enrichr library lncHUB lncRNA Co-Expression
Set type: genes whose expression correlates most with the named gene across public RNA-seq samples
Resource: https://amp.pharm.mssm.edu/lnchub/

Genes (100):
ACTR8, ADAT1, ALG11, AMMECR1L, AP3D1, ARFGEF2, ARHGAP19-SLIT1, ARHGAP35, ATP9A, ATXN1L, BLTP2, CDC14C, CFAP97, CHM, CLCN3, CSNK2A3, CTNNB1, DCAF7, DCTN5, DDB1, DNAJC5, DYNC1H1, EAF1, EIF3A, ENOX2,
ERICH6B, EXOC4, FAM120A2P, FAM168B, FITM2, FOXO3B, GIGYF2, GMCL2, GPR107, GSK3B, HARBI1, HSPA8, ICE1, IGF2R, KIF13A, KIF3B, LARS2, MBTPS2, MFAP3, MGAT5, MIEF1, MOCS3, MROH8, MTPN, MYO10,
NBR1, NOMO3, NUDT4B, PDP2, PDPK1, PHF20, PIK3R4, PLEKHB2, PMS2, POFUT1, POLR1B, POTEJ, PRDM4, PRKAR1A, PRPS1L1, PTPN11, RALGAPB, RAPGEF2, RBM12, RELL1, RGPD4, RNF111, RNF20, RPEL1, SBF2,
SERINC3, SETSIP, SF3A1, SKIC3, SLC25A52, SNRNP200, TAF1L, TANGO6, TEX2, TGFBRAP1, TMEM184C, TRAPPC11, TRPC4AP, TSGA13, TSNAX-DISC1, UBE3C, UBL3, USP19, UTP14C, VAPB, VPS41, ZC3H7B, ZFP91, ZFP91-CNTF, ZXDA
